# aminoglycan biosynthetic process (GO:0006023)

Organism: Caenorhabditis elegans
Source: WormEnrichr library Coexpression Predicted GO Biological Process 2018
Set type: genes predicted for the term from their co-expression with genes already linked to it

Genes (200):
abch-1 abcx-1 acl-11 acly-2 aptf-1 aqp-4 arl-3 ast-1 atf-2 B0205.4 bbs-1 bbs-2 bbs-8 bro-1 bus-17 bus-18 bus-22 C04G6.4 C26C6.9 C55A6.7 C56G2.4 calf-1 cav-2 cbl-1 cdf-2
cdh-3 ceh-22 ceh-28 ceh-31 ceh-34 ceh-6 ces-1 cgh-1 che-13 che-2 cka-2 clhm-1 cnd-1 cogc-2 cogc-6 col-105 col-76 cope-1 cpar-1 cpg-1 cpg-2 cup-4 cyp-31A2 D1005.2 D2063.1
daf-10 daf-19 dct-14 decr-1.1 dhhc-11 dhhc-4 dhs-21 dma-1 dsc-1 dyf-1 dyf-18 ebp-1 egl-1 egl-38 egl-46 ehn-3 elli-1 erd-2.1 ets-5 F11A10.6 F26E4.3 F41E7.2 F48F7.3 F49E12.10 F57B9.1
fax-1 galt-1 gfat-1 gfat-2 glct-3 glr-8 gpa-9 hch-1 hgo-1 his-41 hlh-13 hlh-15 hlh-4 hlh-6 hlh-8 hyl-1 ife-3 ift-20 ift-74 ifta-2 ima-2 jbts-14 jkk-1 K04C1.5 K07C11.10
kap-1 kca-1 let-4 lgc-20 lgc-27 lgc-28 lgc-44 lim-4 lim-7 lin-11 lin-44 lpr-1 lpr-4 lpr-6 mab-21 mig-17 mks-1 mks-2 mks-3 mks-6 mksr-1 mksr-2 mls-1 mps-2 nab-1
ncap-1 nhr-23 nhx-1 nipi-4 nmgp-1 nphp-1 nstp-10 nsy-4 ntp-1 osm-12 osm-5 osm-6 pfut-1 pgph-3 pha-2 phy-4 pst-1 pst-2 puf-3 puf-5 puf-8 pygl-1 qdpr-1 R05G6.5 R07B7.9
ric-19 rin-1 rme-2 rml-1 rpl-11.1 sfrp-1 sgn-1 spe-27 spr-1 srh-127 srh-137 srh-219 srh-244 srh-25 srp-1 strm-1 sup-9 sym-2 T06C12.12 T09F5.1 T15D6.5 tap-1 tba-6 tbc-3 tbx-2
tmem-218 tmem-231 trpp-6 ttr-52 twf-2 twk-35 unc-115 unc-3 unc-30 unc-42 unc-69 unc-86 unc-98 vps-25 W02B12.1 W03F9.4 W03G11.3 W09D10.5 xbx-1 Y105E8B.9 Y38C1AB.1 Y71F9AR.2 zipt-16 ZK1251.3 ZK792.7
